Transcription factor: CBX2 (chromobox 2)
Species: Homo sapiens
Database: ChEA3 tissue library, all tissues
Content: genes co-expressed with the factor in samples of this tissue

Co-expressed genes (300):
ILF3, RCOR2, RCC2, IGF2BP1, TRIM28, TEAD2, KIF26A, PARP1, SALL2, LIN28A, SEPHS1, TCF3, NONO, PTBP1, ZBTB12, SMARCC1, HNRNPA1, SMARCD1, LMNB2, MYBL2, TUBB, CDC25A, KHSRP, TRIM71, MCM2,
SPINDOC, LMNB1, PFAS, PRMT1, MCM4, UNG, SSRP1, CAD, POU5F1, NT5DC2, E2F1, AHCY, SMO, SMARCA4, KIFC1, POLD1, MCM7, HNRNPAB, CHD4, FBXL19, EEF2, INCENP, ESPL1, POLE, ZSCAN10,
MCM3, CLDN6, EHMT2, CDT1, KDM1A, RAC3, IGF2BP3, PAICS, TIMELESS, FOXM1, VRTN, CDCA5, NUP205, LIN28B, SERBP1, CBS, TICRR, MCM5, SLC7A3, PKMYT1, NACC1, DDX11, KPNB1, LIG1, TONSL,
TCOF1, PODXL, LRRN1, IPO5, HDGF, HCFC1, MAZ, NASP, HNRNPL, EPHB4, PHGDH, PHC1, UBE2S, SNRPA, CHTF18, JPT2, CHAF1A, NCAPD2, CARM1, DHFR, DBN1, CENPV, MTA1, CCNF, HNRNPA0,
WDR5, HES3, SPAG5, NME4, NIPSNAP1, PELP1, ZMYM3, CBX1, N4BP3, ZNF219, HNRNPD, EIF3B, ARID3B, KHDRBS1, H2AX, LOC102724560, DNMT3B, FUS, TRAF4, MYH10, PPM1G, RCC1, HMGB3, FKBP4, CCT3,
CARHSP1, YBX1, KIF22, SRSF1, CECR2, BUB1B, FGFR1, MDK, TRIM24, BCL9, SMPD4, TRAP1, PATZ1, CCNA2, HNRNPA3, PLCG1, RPL7A, FZD7, CDC6, HNRNPM, SF3B3, FBN3, PLK1, PRRC2A, EEF1G,
U2AF2, NCAPG2, NSD2, GTF3C1, KIF20A, HNRNPU, RPSA, PRKDC, RPL8, MARCKSL1, CACNA1H, SNRNP200, VARS1, RFWD3, RRP1B, UBE2O, XRCC5, ZIC5, PYCR1, SFPQ, EIF3C, RPLP0, STRN4, KIF2C, NCAPH,
CHERP, UBA2, SAE1, LLGL1, UBFD1, CCAR2, GCN1, FANCI, LAPTM4B, CTB-50L17.10, NUCKS1, CDC20, CENPH, CYP2S1, AURKB, TMPO, RPS17, ALYREF, DHX9, SRRT, LARGE2, PHC1P1, SLC5A6, DAZAP1, TEDC2,
DHX37, PPP5C, MSH2, SOX12, TTLL12, RPL4, TPX2, ISYNA1, TBC1D16, FIGNL2, RPS2, RBM15B, ADAMTS7, GATAD2A, ZMYND19, PTPRS, JARID2, IMPDH2, RAD54L, HNRNPUL1, LRRK1, SAPCD2, PIMREG, MTHFD1, HNRNPA2B1,
TENT5B, LARP1, UBA1, XPO1, IPO4, HASPIN, MYBBP1A, TBCD, DDX54, DDB1, SUPT16H, RPS7, XPO5, GTF2I, LSM4, SLC16A1, MAD2L2, GINS1, FEN1, WDHD1, GPC4, HSPD1, VANGL2, TOMM40, NDC1,
THOP1, RBPMS2, ZNF48, B4GALNT4, HNRNPK, FRAS1, KIF11, CKAP5, PSIP1, RPS10, KDM2B, CDH24, CSE1L, EXO1, KIF4A, PPP1R26, PYGO2, PES1, TKT, CCT7, MDC1, PRRC2B, SLC39A1, PRC1, RBM12,
MEN1, SMARCB1, CDCA7, SNRPB, ADGRL2, LSM14B, EIF4G1, DSCC1, HMGA1, C13orf42, PGAM5, TLX2, CD24, ADGRL1, IGF2BP2, PSMD3, SALL1, EPHA1, GLDC, CCT4, NPM3, TOP2A, TMEM97, KCTD15, ZNF496
